abnormal ascospore wall morphology
Schizosaccharomyces pombe, PomBase single-locus phenotype annotations

A physical cellular phenotype in which the size, shape, or structure of the ascospore wall is abnormal.

Identifier: FYPO:0003138
Synonyms: abnormal spore wall morphology
Parent terms: is a abnormal cell wall
Child terms with annotated genes: irregular ascospore wall (4); increased ascospore wall thickness (3); smooth ascospore wall (1)

Genes whose perturbation gives this phenotype (3):
- apc14 (anaphase-promoting complex subunit Apc14): apc14delta (deletion, microscopy) PMID:12786945
- mfr1 (ubiquitin ligase Mfr1): mfr1delta (deletion, microscopy) PMID:11405625
- omt2 (4-alpha-hydroxytetrahydrobiopterin dehydratase): omt2delta (deletion, microscopy) PMID:12786945

Further genes annotated to more specific terms (6):
bgs2, chs1, crp79, meu10, mug28, syb1
